Organism: Homo sapiens
Source: Harmonizome dataset HPA Cell Line Gene Expression Profiles
Set type: cell line
Association: gene-cell line associations by differential expression of gene across cell lines
Measurement: gene expression by RNA-seq

High expression (1145):
CCDC174, TMPPE, SLC38A9, HSD17B1, DYNC1LI1, GLB1, FOXO4, SBF2, RPUSD3, ACTA1, CNOT10, SEMA4C, ERVW-1, EAF1, CDK7, CCNE1, GCM1, METTL6, ATP6V1C2, BANP, CGB3, SNX2, JADE3, CCNB1, CMTM6,
CEP85, BRPF1, AGFG1, SEPTIN14, CCSAP, SH3BP5, FANCD2, KAT14, CEP85L, SETD5, SIN3B, TRMT44, KHDC1L, NATD1, TIGAR, IMPA2, GRIN2C, RAPGEF1, LIMK2, PGF, MMP19, LHX4, GPD1L, CNOT11, SESN1,
SLC25A18, XPC, ADIPOR1, CHADL, HACL1, TTLL3, CAPN7, SLC29A1, FBP2, MTMR14, DENND1A, ZNF341, VHL, CRELD1, CCNYL1, TNFRSF10C, ALAD, ARPC4-TTLL3, FZD5, POTEM, MDM4, GPR146, SEC13, PAPOLA, MGST3,
POTEG, ZBED1, TRIM11, GRHL1, ATMIN, CMTM8, ICA1L, FAM193B, PPP1R15B, ARID3A, MAMDC4, FCHO2, SLC9A1, TEKT5, CTSV, MYL11, FAM89A, LCAT, NR6A1, GPR45, ISM2, MPZL1, PIDD1, ERVFRD-1, BRK1,
ZNF354A, LPCAT1, CYP2C18, SHISA5, ARHGEF33, TMCO6, ACKR2, COLQ, YJEFN3, TAF5L, MORN3, FLVCR2, CSF1R, TUBA3E, FBXO22, ACTR1B, TOR1AIP2, TAMM41, RBSN, CATSPERG, TNKS2, RNF44, ATG7, GRAMD2A, STAB2,
PDIA5, TRABD2A, ATG9B, KIF27, NR2F6, GM2A, GRK7, CRISPLD2, SMYD2, SYDE2, NUP155, ATF3, SLC7A4, NLRP9, OLFML1, CATIP, TYRO3, FHDC1, SLC11A2, MRPS25, JAGN1, MGAT4A, ADAMTSL4, DDX59, MAN1A2,
NRN1L, DOCK9, DYNLL2, GAN, BTBD8, TM7SF3, SP6, NXPH3, SLC13A4, SLC5A6, ITSN1, ZNF354B, CYB5R1, TATDN2, RAF1, CCR7, WFS1, ANKRA2, NET1, SLC30A1, CLDN6, TULP1, RBM22, SLC16A1, USHBP1,
DVL3, CASTOR1, ACIN1, NAB1, RASGRF2, CYP11A1, ETV7, TSSK6, AEBP2, GCSH, TAP1, TFEB, THUMPD3, PLB1, BTD, FMNL2, STIMATE, E2F4, ZNF750, TAF1B, KDM6A, AKTIP, CGB5, CCDC126, CEP68,
PIK3C2B, HMOX1, VGLL4, ANO8, SLC5A5, MAN2A1, TSC22D2, DLX3, ANKRD6, SKP2, CRPPA, TTC7B, RP2, SLC12A4, BRMS1L, PLEKHG6, SNX18, GXYLT1, FSTL3, PPARD, PLAC9, VAV2, ISYNA1, WSB1, CCDC17,
GLDC, COL9A3, YES1, ZNF165, PWWP2B, PRKAB2, PDE4C, OSBPL9, PLEKHF1, UGP2, ASAP3, ZNF860, CORO2A, SETD3, LMBRD2, ZNF468, SOAT1, RAPGEF2, SLC34A2, CDK3, DNMT3B, SLC2A3, CASQ1, CFAP45, CTSE,
ADAM17, HIC2, MIR9-1HG, ACOX1, FAM156A, GNA12, SLC7A7, ABHD12B, ARHGAP27, ACER2, IQSEC1, PLXNA2, CHRM5, ZNF879, AAK1, ZNF79, PMEL, SBSPON, MORF4L2, NUP133, QSOX1, HSP90B1, FAM156B, TRIM17, PHC1,
CGB8, LAMA1, PLIN2, TMTC4, RASSF3, ANO6, PPP1R3B, PSAP, TNFRSF10B, IL17RE, ZNF600, PLS1, RGPD1, FAT2, DCP1B, CCNG1, GREB1L, PPP4R3A, CDH5, LSM3, SLC2A14, MSX2, TRIAP1, GOLPH3, NPIPB7,
CEP72, TMEM62, TADA3, SLC30A5, DNPEP, DOP1B, PEG3, LVRN, HSPB9, NCOA3, SERPINC1, ZNF597, WNT11, MRPS15, CATSPERQ, CTDSPL, SMN1, HSPBAP1, SNX27, RHOU, SEPTIN8, ARHGAP10, KRAS, FRS2, MUC4,
SLC36A1, EXOC3L1, IVNS1ABP, TEAD4, TET1, PRSS8, TENT4A, SNX5, CCDC183, OXNAD1, RGPD2, PRKCH, CSF3R, FOXJ2, PROSER1, SLC7A6, MMP15, HACD2, MYLK3, PHAF1, CERS5, PHPT1, CLK4, ZNF670, C6orf163,
ACTG2, SLC49A3, ATP7B, CRTC3, TEAD3, CCDC125, CXCR6, SORT1, DGKZ, PPFIBP2, STAG3, PPP2R5A, RERG, SERPINB9, CDK2, B4GALT1, ADRA2B, GCN1, DLX4, GRM4, SLC60A1, WEE1, EPO, B4GALT7, PTPRU,
TLE6, LINC02901, NLRP7, DPF3, PLIN4, FOXJ1, REEP1, TSC1, ATP6V1B1, HSPA5, CHTF18, DNM1L, SIK3, RPS6KA4, TMEM68, STT3B, ADAM8, AOC2, NUP37, SMPD2, HEPHL1, MDM2, MNMIP1, LY6G6C, AFAP1L1,
SINHCAF, NPEPPS, C1orf52, SKIDA1, FDXR, HMGB3, FBXW5, PNCK, CDH1, SLC49A4, SGPP1, AMT, TRIM71, TGIF1, SLC2A1, KCNAB1, MOGS, SLC43A2, B4GALNT3, DAG1, FAAH, PTBP3, SLC12A3, ATP1B3, FAM169A,
NUS1, RNF149, CLSTN3, NUTM1, NAGK, CPAMD8, VTCN1, CCDC120, COL21A1, TET3, SESN2, BLOC1S4, CSF2RA, RREB1, CCBE1, PHLDA3, NR1H3, CGB1, OSBPL10, TRAF4, B3GALNT2, SLC7A9, SLC31A1, SLFNL1, INF2,
REX1BD, PRPH2, NUAK2, TRPM6, HSPA2, SLC4A8, COL27A1, EFCAB11, ASPSCR1, CPZ, ZNF124, FRS3, CRTAP, ALDOB, CEBPB, OVOL1, EFNA1, PDZD2, EFHD1, NCK2, TRIM34, OBSL1, DRD4, LIN28A, ZBTB34,
C1orf198, NEK8, NFE2L3, SPNS2, KCNK12, CYP19A1, ZNF695, SLC5A2, NEURL1, FLNB, PHOSPHO2, GSTM5, CNOT6, PAPLN, GTPBP3, FERRY3, PTP4A1, ARPC5, ZNF552, CLCA2, E2F8, NOPCHAP1, DNAH12, DCP1A, GRHL3,
PLA2G10, DCP2, PIEZO1, WDSUB1, CEBPD, TGM4, SLC45A4, GALT, SMN2, RMND5B, RGL2, TMEM43, PGM1, GATA2, SLC6A4, MED12, NECTIN4, LMAN1L, GATA6, RNF19B, MAPK9, IQGAP1, PPARG, LRRC3, GDF15,
PPP1R3D, ORC4, RNF38, FNBP1L, SOX15, NR2C2, ZNRF3, DPH3, ZCCHC9, YTHDF1, TMEM245, SPIRE2, MFAP5, EBI3, MTA3, ELL, RAB1A, FOXO6, GCH1, PITPNA, COL17A1, KLHL42, PPM1D, PRMT7, RPL32,
IRAK2, TMPRSS13, DDX41, ANKRD31, AMOTL2, METTL8, ABCB10, ATG4B, ABCG2, CEMIP2, SLC7A10, SLC16A4, DTX4, HNRNPAB, TBC1D3, MAGEA8, NR2C1, HES2, CD7, KLHL26, ACTR6, HACE1, TMED5, SMAGP, IPPK,
NLRP2, KIAA1217, CSRNP2, FLVCR1, JUND, CRTC1, KANK4, ISCU, TLE3, MVB12A, CLTB, ZNF561, TDRD12, SCX, MICALL1, SLC22A31, ZNF440, RSPH10B2, ENG, SLC29A3, TUBA3D, PRICKLE4, DCST2, CGB2, UXS1,
ISOC1, DOT1L, GSKIP, BTBD7, FANCE, MED12L, CALML6, CRACDL, HPDL, CYGB, RAB11FIP4, HAUS8, TEKT2, APOL4, MIR1915HG, PTGDS, TMED9, LGI4, ALPK3, FBXL16, TOM1, C1orf122, DORIP1, ALDH7A1, TMEM41B,
ANKZF1, EPAS1, TMEM144, YBX3, ENC1, GLRX5, TJP3, TFAP2C, CLEC18A, SOWAHD, RBMS1, LEPROT, FBLN5, NOSTRIN, TFCP2L1, CMTM4, NFIL3, TTLL4, CHKB-CPT1B, DEPDC1B, ZXDC, PPP1R21, AMZ1, ZNF839, ZBTB10,
KRT7, CLIC3, LRCH1, PHLDB3, ZNF28, COLEC11, HOMER1, ATN1, UBE2F, LAMC1, SLC12A9, SREK1, PIK3CB, ARPC4, LRRC1, SLC28A3, CCNT2, SP3, SLC5A11, SYNPO, ACP5, NTN1, AK7, ITGA2B, TPM1,
TINAGL1, TNRC18, CALR3, RAB11FIP1, EPS8L1, SLC23A2, MEX3D, ZNF460, CEP131, VCF1, GSE1, RBM47, RNF2, ZMAT3, CGB7, NFXL1, CRYBG2, PFKL, SAA1, CHMP1B, RFK, JDP2, SLC27A6, APOC4-APOC2, TNK2,
UPK2, SLC41A3, ANKRD33B, FBRSL1, USP46, WNT6, HAL, SACK1G, SCAP, GCC2, GAB2, PPP1R36, SUSD1, PRDM6, C2orf72, BEAN1, GDPD2, PDIA6, AEN, GSK3B, ELMO3, ATXN3, PIK3R2, PRELID1, MEP1B,
PERP, TDRP, BAX, CMTM7, GLTPD2, KATNBL1, FBF1, SLC67A2, NDOR1, TRIM33, EVI5L, FSAF1, APOBEC2, CLDN23, RIMKLB, NCCRP1, SDK2, MRNIP, GADD45A, SESTD1, DLG2, ABHD8, TGM1, ACHE, PXT1,
NEK5, TRIM6, XPR1, TNFSF10, ZNF331, RABL6, FOLR1, PHYHD1, MYO9B, HTRA4, STAB1, TMEM170A, BAIAP2L1, UTP18, FOXD4L6, KCMF1, SDCCAG8, DSG2, SRP19, OTX1, PEDS1, ZC3H11A, PYROXD1, BEST4, DOC2A,
RAB6C, SBF1, MUTYH, CCNK, NOCT, COL6A3, PLBD1, CHPF, SLC19A2, SLC15A3, LYPD5, TRIML2, IP6K3, CDHR5, SLC25A16, ZNF500, DNAI1, ZNF114, PEX13, SIDT2, HEBP2, ZNF133, RASL11B, ATP1A1, GOT1,
CHRM4, RABGGTA, TSPAN9, CTAGE4, EPS8L2, DRAM1, PPP1CB, FBXL8, ABCD4, ATP2B4, MGAT3, AOC3, CCNP, GTF2H2, KSR1, TIMP4, DENND4C, PLIN5, TFDP2, GPR87, STX17, ZNF219, AKAP17A, CDC42EP4, TRIM6-TRIM34,
ATG14, SMPDL3A, ERI1, RASGRF1, GRIP1, PPM1N, PLXND1, MAP4K4, TSLIG2, YY1AP1, DDX11, B3GNT2, TMEM69, URB2, S1PR2, TESK2, GABPB1, TNIP2, CRY1, ST6GALNAC2, H1-3, YARS2, LAMB1, HDHD3, ZNF816,
ABHD6, MXRA8, ZNF611, VLDLR, ACTN1, SLC7A8, TBC1D3F, SALL4, ACSBG2, STRIP2, C9orf40, DCAF6, TRAK1, CAPN12, ANKRD45, CDC42BPG, NAALAD2, FHIP1B, RPGRIP1, RNF128, STX6, ANKRD24, STS, CNNM3, GADD45G,
ZDBF2, ECM2, PI4KA, AKR7A3, PSPC1, SOWAHC, ZNF431, PRSS27, ECHDC2, BICDL2, C1orf35, TMC5, PXDC1, HDAC5, LARGE2, EPS15L1, EZR, ZNF44, DENND5A, SNX24, TGFBR3, LTB4R2, TMC1, LNX1, AHCYL1,
DIS3L2, GATA3, ARID3B, TREH, TMT1A, MAIP1, MIB2, ZNF443, TRPV6, FHIP2B, TBC1D10A, HMGA1, LIN9, LAMB4, ITIH5, SDC4, UPF1, B3GNT3, CDC14B, IARS2, ZNF326, DIO1, SSBP3, NDUFA9, CPOX,
RXRA, NOC4L, GAA, DSP, CYP1A1, PLEKHM3, ZNF554, ZNF267, PCSK5, RTKN, POTEF, ATG10, FAM78A, LAPTM4A, JMJD4, ARG1, ACVR2B, SLC13A3, FAM90A1, SLX1B, LGALS4, TMEM31, ADGRG2, ZNF160, SUGP1,
SFMBT1, HHIPL1, DLG5, ZNF799, GJB7, MAB21L3, AMH, MYT1L, MIER3, ZNF98, PTPRF, NCOA1, MARCHF7, PHF8, ATP2A1, WLS, ADAM19, EPHB3, ZNF850, GJD3, MORC4, PWWP2A, GPAT2, SMG7, SLC19A3,
MYCL, ERRFI1, EPB41L3, CEBPA, TMEM250, MKRN2, STRC, TRIT1, CEP43, POTEJ, CEP170B, TLE1, FUT3, ZCCHC8, ENPEP, SMPDL3B, TCF7L2, RGL3, CLDN4, WDR89, CTDP1, COL4A1, ABHD14A-ACY1, USP43, SOX13,
FCSK, TPRA1, RANBP10, ALAS1, AKAP5, EP400P1, GAB1, FRMPD2, RBPMS, PTCHD4, MCEE, SEMA6A, UBQLN1, TMEM52, SYNE2, EPHB4, BAHD1, PAXX, NDUFS4, ZNF497, APOC1, PLEKHH1, RAB11A, NHLRC3, ACOX3,
PHETA1, F5, TFCP2, STK25, NR5A1, ZNF692, PYM1, M6PR, MYH11, NKD2, AFDN, NPIPB9, ZNF195, ALPL, BRD8, SMYD4, PKIB, TMED2, MYO7A, CD55, CLEC18C, SH3PXD2B, CCNO, ZFHX3, PCBP1,
SULT1A2, EMC3, DPEP1, ZNF525, APBB2, TIAM1, CILK1, FBXO36, LIN28B, NT5DC3, GDPD3, VTN, TELO2, DYNLT4, WBP11, AKR1B1, TBC1D3B, NPNT, TRPV3, MOB3B, B4GALT4, NAA35, EMC1, TCEA3, UBE2G1,
FAM110A, LRP1, LINC01545, ENAH, RAB40A, ZNF292, TCOF1, CARD14, NOP2, CCDC51, RHBDD3, GNE, CLDN7, ACAN, FIRRM, VPS37C, MLYCD, SMAP1, MTARC1, FGL1, ZDHHC20, DHTKD1, MFSD2B, ZDHHC14, IER5L,
EPHA10, TFRC, DCPH1, LINC01590, JPH3, FAM229A, SNAI1, TEX10, SLC39A1, CHERP, MUSTN1, ANGEL2, ITGB4, LINC01588, SAMD8, RHBDL1, ESRP2, MAPKAPK5, PHKB, PLK3, OLFM4, GAL3ST4, ZNF738, ADCY10, SLC44A2,
HILPDA, CYRIA, THOC1, TMC3, ZDHHC23, PIM1, TJP2, HS3ST3B1, SFTPB, ABCA4, SUN3, BBC3, SLC16A8, PPP1R12B, ANKS1A, OPLAH, STON1, ACKR3, PCSK6, PRR5-ARHGAP8

Low expression (1031):
UBE2J1 MPC2 H1-2 PNPO CBX6 PLGRKT DHRS4L2 TRDMT1 TRIM25 ABHD3 REEP2 MSANTD4 HNRNPUL2 ZNF484 ZNF485 DHRS4 POLE4 SLC37A2 TRIM44 ZNF614 RPL17-C18orf32 ZNF792 DUSP19 SCMH1 RFESD
ZNF780B RRAGB SLC25A12 UQCC1 LAP3 DNAL4 NTPCR SCARB1 NABP2 ORAI2 MED14 BTN2A2 F8A1 WDR90 F8A3 YY2 BTN2A1 F8A2 CYP2R1 LRRC20 PRXL2B COMT RCBTB2 CAPNS1 STX10
CSTF2T IFT46 PPP4R1L SLC25A46 ZHX2 ATIC CEP164 TAF9B ITGB1BP1 HSPB1 APOO SLC18A2 IRS1 SLC25A53 ZNF827 EID2 SH3BGRL3 TXNDC15 PHACTR4 FUT2 CHAC2 PGGT1B ZNF562 ATPSCKMT ZRSR2
SEC22C NDE1 TRIM69 NDUFA6 AK3 GLRX NAPEPLD ELP4 ZNF550 MDP1 NECAP2 TRIM65 ZNF343 CISD1 LTAP1 CA5B ANKRD13C MTDH SZRD1 ZNF691 ZNF197 UBP1 POLA1 ARHGAP35 CUL7
PRPS1 ENTREP3 BTBD1 PHF21A GNB1 PRKACA ELOF1 TRAF1 UBE2S NRM SELENOH CAPZA2 VBP1 PEX14 CABLES2 PPP1R18 RNASEH2C KMT2E RASSF5 MTOR PRKAR1A TERF2IP JUN MMAA ATP6V1F
TTC32 TMEM39B KBTBD4 KIFBP RHOQ ATP6V1E2 PSMD8 ARL6 ABCB7 KATNAL1 FBXO16 ATF7 PARK7 C11ORF48 CENPS DHRS4-AS1 SNX1 CHD9 ATM RSAD1 FLT3LG MTPN CENPS-CORT PSPN TEFM
CHIC1 HNRNPUL1 VCF2 EYS ACAT2 GUCD1 IRF7 USP9X CNOT4 EIF1AX ZBTB12 POLR2G UBC SEC62 BANF1 NAPA RRN3 NAA38 ORAI3 ZMYM5 DYNLL1 PTP4A2 INKA1 FAM27E3 ALKBH3
H4C3 HCG27 SPATA31H1 NPAS1 AMDHD1 GRIK5 GPR176 OLFML2B TTLL7 TRPS1 CD274 TMEM145 ERF ROM1 FMNL3 GIPR CS URGCP STK32C RTN3 RASA4 CHCHD2 NSUN3 MLX DHPS
CDIP1 TRAPPC2 BCOR ZFP36L2 TMEM131L TMEM126B TK2 OAZ2 LRFN4 SOD2 IMMP1L WDR7 CDC26 MADD ATL3 CNTLN ARHGAP19-SLIT1 ARHGAP33 IBTK POLR2E CSK ACAT1 RAD51B FAM162A ARL2BP
ZNF22 FAM168A MFSD2A PITHD1 STAMBPL1 ZNF575 VDAC3 G3BP2 SYAP1 H2AZ2 GPN2 NUDCD3 FKBP5 MYG1 ZMYM6 TMEM42 TNRC6C ALCAM LAT2 AAMDC FAM216A CCDC32 EEPD1 SLC25A32 FHAD1
SLC25A44 SMIM30 ZNF512 FBXO15 KLHL13 FAM27C RHBDD1 TF FAM27E2 TNFRSF10A H4C2 EFCAB5 NSD1 H3C2 SLC9B2 ZNF649 HMGA2 EPHB1 CCDC71L CORO2B ZNF616 NIBAN3 PCOLCE2 COL4A4 PTGDR2
TRIM68 TLR6 TMLHE KLHDC10 CCDC15 INTS6L PHF19 GCA SLC25A20 MICOS10 AP3M2 PIAS2 GRWD1 TOP2A YWHAG EIF2S3 PRPS2 CIC UACA HLTF STUB1 GNAI2 BAZ1B MIEN1 PTPMT1
GNPDA2 RP9 DFFA CSGALNACT2 GLCE RIT1 C19orf53 SERGEF GLA NCAPG2 CYP51A1 AP1S2 CIAO2A CDCA7L ATP5F1E PTDSS1 RANBP3 CBLL1 DNAJB1 COPS6 FYTTD1 KEAP1 RPS6KA3 AIFM2 COMMD9
ZNF182 C7orf25 AK2 CRCP HAPSTR1 FAS TMEM185A STOM PPP2R5B CD101 NMNAT1 TAF1 QPCTL ATP23 HMGCL POLN LIPA MEA1 FGGY RFFL C2CD3 PIP4K2B AAGAB USP38 ENY2
AMBRA1 PIAS1 ERMAP RAP1GDS1 UQCC3 AFMID GLI1 TTC27 LENG1 MTHFR CYB561A3 RNF169 SPC24 ZKSCAN5 MRPL20 ZKSCAN1 B9D2 CENPB CNIH3 RPP30 DHX8 PCDHGA5 EPCIP-AS1 DNAH11 DERL3
FTCD PCDH9 ZNF583 FEZ1 LEF1 ADPRH ST7-OT4 TTLL11 MBNL1 ARHGDIA CLCF1 IL4I1 ALG5 CYB5R5 NSRP1 BID KBTBD2 CXorf38 RPGR SSRP1 CALM3 DYRK3 ITGA10 DAZAP2 TMEM65
STK17A DTNB NDRG3 CENPM PAQR4 CLCN6 RER1 C17orf67 RHOBTB3 LYRM1 KCTD7 SIRT2 DYNC2I1 SPATS2 SLC26A2 PIGM ATP8B2 TMSB4X PTPRA CAMTA1 AP4B1 EPHB2 MBNL2 PPCDC CAD
SAP30 SMIM8 AKR1C2 MSL3 PORCN POLR1E SCCPDH KIF11 RFX5 PAF1 ZNF565 ARL4A CUTA CAMK1D ANKRD18A TIPRL OXCT1 TSN PARP14 EMC10 ANAPC15 SNRPD2 CENPE POLR1F F8
PPIE LRCH3 MEPCE HIRIP3 ABRAXAS1 GZF1 CKLF EHD1 RWDD2B THBS2 SCD5 ZNF329 HERC1 JAZF1 IVD ATP7A BLVRA PM20D2 TCF19 USP12 ETS1 TTI2 SRPK2 MICU1 PLP2
DYNC1I1 KLHDC1 TMEM169 HLA-DOB P2RX5 GABRR2 LRRC49 DUSP23 APBA2 TSPAN18 DNAH7 CORIN TENM1 HYDIN ALOX12 PRTFDC1 ZNF175 RSPH14 EID1 CLVS1 ZNF442 DLEU7 ZBED3 TRIM4 STN1
PPIA DDX39A MAPK11 DRAP1 ZFAND4 FDXACB1 CCNB3 CCDC112 FBXO38 MLLT6 PSMC3IP CGGBP1 NOL9 TMEM151B LSMEM1 RASA4B AIP PDK2 PGD HLA-A TSLIG1 NMB TREX2 NME2 UBE2V2
TSHZ1 PSD GLTP BTBD6 GK NIM1K RFC2 DHX36 KDM2A ZNF546 CASC3 ZNF132 ASF1B RAB26 NR1D1 ANKRD13C-DT FBXO43 FXR1 ATP5F1EP2 NDUFS2 TMX4 IMPA1 CRYBB2 BIRC5 TXLNG
TAPT1 ATP1A3 CACNB1 RNF145 BDH1 POLR3H TAF2 SMIM12 APOLD1 AGPAT3 COPS4 VPS13D TMEM117 ITGAE MAPK1 BRSK1 GOLGA6L4 PSMA2 MAPK8IP1 TCEA2 SQOR CLIP2 NSMCE3 ARMC10 ZMAT5
MOB3C CLNS1A MYEF2 TUBB4A UQCR10 ELOA ZFP91 DHFR2 TK1 SEM1 CDC25B RASA3 DESI1 CNP LIPE MYCBP2 SPDYE3 PHF20L1 WDR76 SPRY3 TUBA4A LRRC37A MLKL HNRNPUL2-BSCL2 YIPF4
MTCL1 AP2B1 AP2S1 IFIT1 LPAR1 RAB33A ANKDD1B SPATA9 ANKRD20A4P SLC47A1 SLC9B1 AQP6 RNF32-DT FGF5 PRDM12 COPZ2 KCNE1 ZNF239 STEAP1B ZNF717 H2AC12 PDE6G PTTG2 RAB42 SLFN12
ZNF572 CDKL2 KCNQ5 BBIP1 RHOG CHRAC1 CTPS2 HPSE POFUT4 NCDN LAMA2 STRADA WASHC5 CEP104 PTTG1 TRIM46 CCM2 COX17 EIF3I DPY19L1 ASTE1 MRPS10 ZNF773 ZNF30 BACE1
GPR155 DUSP6 SCAMP3 TOP6BL GTF2E2 C6orf89 TXLNA HDHD2 UTP23 RAB22A CHMP7 SHLD1 SLC2A11 ST3GAL3 KBTBD3 GSK3A TYW2 ZNF577 TREX1 PROSER3 SF3B5 CAMLG CD83 ATP6V1G2 TLL2
KIAA0040 VSIG10L LRRC37A2 NF2 MTERF3 H2BC5 ATP8B3 LZIC XPA GTF2F1 IFT81 PIN1 SSH2 RAB32 TMEM60 EXOC4 ARL8A ARCN1 PTPN9 NUDT19 KIF9 ABHD2 R3HDM1 ATF7IP GATAD2B
STX2 PLIN3 RSBN1L THG1L ZNF25 ERCC1 MARK4 MNS1 CLEC16A MYB ERCC4 MID1IP1 LRTOMT PGBD4 PLD6 MED29 BCL7B GRK4 TMEM138 TMEM232 BTN3A2 MEF2A CISD3 ASB8 PRELID3A
VCPIP1 ZNF223 JAK2 COQ9 DOCK10 ZNF740 CKAP2L TEX30 THRA PPP5C TMEM50A GTF2IRD1 TESC ZNF841 ANKRD20A1 PPP1R14C TRAM1L1 ZC3HAV1L LONRF3 PPIAL4D PPARGC1A CACNA1G KIT C3orf80 BRSK2
ARMC12 H2BC13 PIGL TFPT RRP36 TMX2 LSM1 G6PD UNC45A DNAJC9 PPP1R10 ABHD14A TBC1D24 CCDC146 MICA ZNF576 BTN3A3 POM121C CNTROB CNTRL BLOC1S1 PNRC2 CAMKK1 CASP2 SSU72
EIF1 PEX7 ZP3 ODAD1 WDR35 ICE2 CWC25 DUSP10 ABL1 TBCB C8orf76 FEN1 ZNF862 VPS35L CLASP1 MTSS1 C15orf40 ELP6 NTAN1 INTS9 SEPTIN5 TASOR VIM TBCK H2AZ1
GPD2 CA11 ATP10D ZHX1 TIGD2 DGKH DERL1 KCNIP2 NDUFA5 EHD2 CERS2 RAD51D FIBP MAD2L2 GOLIM4 PARN COMMD6 CKLF-CMTM1 RPL7L1 SLC43A1 LSM5 KRT10 GET1 TOMM40L MTRFR
TCEANC CLSTN1 SP4 CTR9 TBC1D31 PI4KB UFD1 MAP3K12 ZNF414 RBL2 ZNF490 PURB PSPH NT5C3A POLE3 FLOT1 DSCC1 COPG2 MPHOSPH9 SKIC8 TRANK1 YAF2 STAU2 PCLO INPP1
BUD31 COQ2 POLR3GL LYRM2 GOLGA8G GOLGA8F UNC5C ADGRL3 CYTH4 GLRB RRH CAGE1 CDH13 H4C1 ZNF812P ZNF365 DAND5 ABCD2 MMP16 ST8SIA5 ZBTB32 C9orf152 CXCL3 IPCEF1 DNER
ERVMER34-1 BCL11B ACADM TTL ARHGEF1 CLIP3 CERK KRI1 ZNF222 CPPED1 DCAF7 VOPP1 MIB1 MON1A ELP5 LIX1L DNAJC12 DMAC2 SH3BGRL ARHGEF28 ITPA RIC8A FANCB CCDC106 POLD2
POGLUT1 MARF1 RBBP7 TTC9C CCDC159 SPCS2 CUTC H2BC7 THBS1 DLD ESYT1 PDIK1L SNX15 NLRC5 ANKAR ST7 ANXA2R PPIL3 B4GALNT1 CEP41 NPEPL1 MSN SNRNP25 PARP16 TRAPPC9
LENG9 LNPK AIG1 MACO1 IFIT3 LAMA4 MROH8 NDUFB6 FIS1 THNSL1 THAP5 C5orf24 SCAMP5 ZNF146 VPS45 UBR7 FKBP6 BCAN AVL9 PTPN2 AP5S1 MBOAT1 SHOC2 LRRC47 ARRDC4
SDHB INTS5 PUF60 GPR180 LUC7L3 USP51 RIPK1 NRGN STMN1 TGFB3 NIPA1 DTD2 CKAP5 WDR83OS INTS11 CRABP2 CFP AGBL3 SERPINI1 CXCR5 SPATA13 ZNF350 GNAT2 ACYP2 ENO2
MRPL48 CISD2 SAMD9 SMAP2 KIAA1328 BLOC1S6 IRF5 FZD2 UBBP4 ETV2 BTN3A1 ALDH3A1 CD247 RGS9 IL1B ZNF626 TPRG1 KRT13 FAM78B SCN3A LRTM3 TMEM156 NCKAP5 LRMDA HOXB7
ZNF563 PRDM8 BDNF CCDC38 TAL2 FAM131B PPP1R1C IGLON5 ANKRD22 SACK1A NTRK1 FAM27D1 IL12RB2 FAM124A TLR2 GARIN5A GPR85 C1ORF134 TNFRSF11B CMTM2 CRYGS MPV17L SNAPC2 CERS6 ACOT7
IDI1 ECI2 IAH1 PIGX SERF2 CDC45

Gene set: bewo
A immortal human cell line cell that has the characteristics: It was initiated from a malignant gestational choriocarcinoma of the fetal placenta. Need to check response to hormones before use. Back up culture of ECA2687. (Cell Line Ontology, CLO_0050014)
